ZNF695 (zinc finger protein 695)
Homo sapiens, ChEA3 tissue library, all tissues

Content: genes co-expressed with the factor in samples of this tissue

Co-expressed genes (300):
PAX6, TOMM70, SKA2, IQCK, EAF1, HYCC2, TKTL1, HS6ST3, BRWD1, RP11-93I21.2, AP002962.1, UFSP2, PPWD1, EFCAB7, OR6R2P, RP11-113D6.10, SNX25, RNF2, HELLS, ARID4B, BCLAF1, CENPF, ACVR2B, RP11-804H8.5, GJD4,
FAM120B, SGO2, ZNF887P, CCDC138, ERVMER34-1, H2AZ1, KCNV1, GMNN, GINS2, CTPS2, CKS1B, FKBP3, SRSF3, MMS22L, ZNF738, SRSF6, MRPL42, SNRPE, PPAT, PSMA4, TTC1, SRP9, PCLAF, XRCC2, SNRPG,
DDIAS, LSM3, CHEK1, MAD2L1, TFAP2C, VRK1, RAN, GGCT, ASAP1, KIAA1549L, LHFPL5, CENPQ, KRT18P14, MCM10, CENPK, RPL39L, ANKRD13C, ZNF730, HSD17B7, MORF4L1, LYSMD1, RP11-477E3.2, KBTBD7, BLM, PSMA3,
TMTC3, RP11-606M12.1, MRTO4, GINS1, ARHGAP19-SLIT1, EEF1E1, HMGB1, BRD7P5, UBE2T, CCNJ, EIF4E, CKAP2, ZNF714, PTBP2, CLSPN, MSH2, ZFP42, ZNF519, MIS18A, SSB, STRN3, CPSF3, UBE2V2, HAT1, LARP7,
LDHB, WDHD1, CHORDC1, THYN1, ZNF670, DPYSL2, CHD7, SRSF7, CXADR, SUMO1, SUMO2, DEPDC1B, ZNF286A, DHX36, NAA15, THOC2, RP11-515E23.1, TMEM97, KPNA2, CNIH4, ZNF195, NAE1, ALG10B, ZNF121, TIMM8A,
CHAF1B, CCDC160, GEN1, TERF1, FANCD2, LIM2, RP3-408N23.4, HEY2, CDC7, HNRNPKP3, TOMM5, PAAF1, RFC4, NPM1, FGF13, CKS2, PSMB5, LSM5, SSBP1, SETP10, HMGB3, LSM12, TPRKB, CMSS1, EXOSC8,
XRCC5, HIBCH, RFC1, SNRPD1, NANOG, NPM1P47, TRMT10C, NDUFB6, PARPBP, EIF1AX, NUP35, ATAD5, APEX1, UBE2N, TATDN1, HMGXB4, RP11-52I18.1, SGO1, WDR43, THUMPD3, SKA3, TRIM59, RP11-17M15.2, SS18L2, SLIRP,
MRPL39, HAUS1, DTL, G2E3, INO80C, FIRRM, DPH6, POU5F1B, USP44, BICD2, DUSP12, RFC3, HDAC2, RBBP4, MTF2, DCUN1D1, MRPS18C, AK6, FADS6, RAD51AP1, ENAH, MND1, GINS4, RO60, ZNF2,
SRP14, SNRPF, ZFX, CNOT10, CDC26, SKA1, ACAT2, PON2, ZNF625, RPP30, POLR3G, SGPL1, CHEK2, POMP, CDC123, RAD54B, BRCA2, RTRAF, RPF2, CBX5, TMEM126B, POLE3, SOX11, TSPAN6, ZNF826P,
RP11-428G5.7, EXOSC2, PPP1CB, TMA16, YEATS4, POLE2, PSMA2, ORC3, SMC3, CCNC, NASP, TMSB15A, PAK1IP1, TTK, ARL17B, SPATA31A7, GTF2H2C, DNTTIP2, SUV39H2, ABHD12B, TXNDC17, MARCKS, TET1, RPA3, ABCA17P,
NUDT15, METTL5, PAICS, BARD1, CATSPERG, RP6-218J18.2, MRPL13, CCT8, NUSAP1, CDK1, NUP155, ZNF675, NUP54, KIAA1586, COA1, FANCB, CBR4, C17orf75, DCAF13, TFAM, PLK4, TSACC, RP3-406A7.1, KIF18A, ESF1,
CFL1P1, MED6, USP30, DCP2, LRP2BP, CENPL, NDUFAF7, ZFAND1, AASS, RRP15, ZNF100, SKP1, GSTCD, HDIP1, NAA16, AIPL1, MAK16, SLC16A1, DAZAP2P1, HMGN3, KNSTRN, BTF3L4, RANBP17, SEPTIN7P8, SMN2
